# Skin (part 3 of 6)

Organism: Homo sapiens
Source: Enrichr library Jensen TISSUES
Set type: genes or proteins expressed in a tissue or cell type
Resource: http://tissues.jensenlab.org/

Genes, continued:
GNAI2, GNAI3, GNAL, GNAO1, GNAQ, GNAS, GNAT2, GNB1, GNB1L, GNB2, GNB3, GNB4, GNB5, GNE, GNG10, GNG11, GNG12, GNG13, GNG2, GNG5, GNG5B, GNL1, GNL2, GNL3, GNL3L,
GNMT, GNPAT, GNPDA1, GNPDA2, GNPNAT1, GNPTAB, GNPTG, GNRH1, GNRH2, GNS, GOLGA1, GOLGA2, GOLGA3, GOLGA4, GOLGA5, GOLGA6A, GOLGA6B, GOLGA6C, GOLGA6D, GOLGA6L1, GOLGA6L10, GOLGA6L6, GOLGA6L9, GOLGA7, GOLGA7B,
GOLGA8A, GOLGA8B, GOLGA8K, GOLGA8N, GOLGA8O, GOLGA8Q, GOLGA8R, GOLGB1, GOLIM4, GOLM1, GOLM2, GOLPH3, GOLPH3L, GOLT1B, GON4L, GON7, GOPC, GORAB, GORASP1, GORASP2, GOSR1, GOSR2, GOT1, GOT1L1, GOT2,
GP1BA, GP1BB, GP6, GPAA1, GPALPP1, GPAM, GPAT2, GPAT3, GPAT4, GPATCH1, GPATCH11, GPATCH2, GPATCH2L, GPATCH3, GPATCH4, GPATCH8, GPBAR1, GPBP1, GPBP1L1, GPC1, GPC2, GPC3, GPC4, GPC5, GPC6,
GPCPD1, GPD1, GPD1L, GPD2, GPER1, GPHN, GPHRB, GPI, GPIHBP1, GPKOW, GPLD1, GPM6B, GPN2, GPN3, GPNMB, GPR107, GPR108, GPR132, GPR135, GPR137, GPR137B, GPR137C, GPR139, GPR143, GPR146,
GPR150, GPR152, GPR153, GPR155, GPR156, GPR157, GPR158, GPR15LG, GPR160, GPR161, GPR173, GPR176, GPR180, GPR183, GPR19, GPR21, GPR27, GPR3, GPR31, GPR34, GPR37, GPR39, GPR4, GPR45, GPR50,
GPR61, GPR63, GPR68, GPR78, GPR83, GPR84, GPR87, GPR88, GPRASP1, GPRASP2, GPRASP3, GPRC5A, GPRC5B, GPRC5C, GPRIN1, GPRIN2, GPRIN3, GPS1, GPS2, GPSM1, GPSM2, GPT, GPT2, GPX1, GPX2,
GPX3, GPX4, GPX7, GPX8, GRAMD1A, GRAMD1B, GRAMD1C, GRAMD2A, GRAMD2B, GRAMD4, GRAP, GRAP2, GRAPL, GRB10, GRB14, GRB2, GRB7, GREB1, GREB1L, GREM1, GREM2, GRHL1, GRHL2, GRHL3, GRHPR,
GRIA2, GRIA3, GRID1, GRID2, GRID2IP, GRIK1, GRIK2, GRIN1, GRIN2C, GRIN2D, GRINA, GRIP1, GRIPAP1, GRK2, GRK3, GRK4, GRK5, GRK6, GRK7, GRM1, GRM4, GRM5, GRM7, GRN, GRP,
GRPEL1, GRPEL2, GRSF1, GRTP1, GRWD1, GRXCR1, GSAP, GSC2, GSDMA, GSDMB, GSDMC, GSDMD, GSDME, GSE1, GSG1L, GSG1L2, GSK3A, GSK3B, GSKIP, GSN, GSPT1, GSPT2, GSR, GSS, GSTA1,
GSTA2, GSTA3, GSTA4, GSTA5, GSTCD, GSTK1, GSTM1, GSTM2, GSTM3, GSTM4, GSTM5, GSTO1, GSTO2, GSTP1, GSTT1, GSTT2B, GSTZ1, GSX1, GTF2A1, GTF2A2, GTF2B, GTF2E1, GTF2E2, GTF2F1, GTF2F2,
GTF2H1, GTF2H2, GTF2H2C, GTF2H3, GTF2H4, GTF2H5, GTF2I, GTF2IRD1, GTF2IRD2, GTF2IRD2B, GTF3A, GTF3C1, GTF3C2, GTF3C3, GTF3C4, GTF3C5, GTF3C6, GTPBP1, GTPBP10, GTPBP2, GTPBP3, GTPBP4, GTPBP6, GTPBP8, GTSE1,
GTSF1, GTSF1L, GUCA1B, GUCA1C, GUCA2A, GUCD1, GUCY1A1, GUCY1A2, GUCY1B1, GUCY2C, GUCY2F, GUF1, GUK1, GULP1, GUSB, GXYLT1, GXYLT2, GYG1, GYG2, GYPC, GYS1, GZF1, GZMH, H0Y6H1, H1-0,
H1-1, H1-10, H1-2, H1-3, H1-4, H1-5, H1-7, H1-8, H2AC1, H2AC12, H2AC14, H2AC17, H2AC19, H2AC20, H2AC21, H2AC25, H2AC6, H2AC7, H2AC8, H2AP, H2AX, H2AZ1, H2AZ2, H2BC1, H2BC11,
H2BC12, H2BC13, H2BC14, H2BC15, H2BC17, H2BC18, H2BC21, H2BC26, H2BC3, H2BC5, H2BC7, H2BC9, H2BW1, H2BW2, H3-3A, H3-3B, H3-4, H3-5, H3BQZ7, H3C10, H3C15, H4C13, H4C3, H4C7, H4C9,
H6PD, H7BYB4, H7BYR5, H7C2C1, H7C4H0, HAAO, HABP4, HACD1, HACD2, HACD3, HACD4, HACE1, HACL1, HACL2, HADH, HADHA, HADHB, HAGH, HAGHL, HAL, HAMP, HAND1, HAND2, HAO2, HAP1,
HAPLN1, HAPLN3, HAPSTR1, HARBI1, HARS1, HARS2, HAS1, HAS2, HAS3, HASPIN, HAT1, HAUS1, HAUS2, HAUS3, HAUS4, HAUS5, HAUS6, HAUS7, HAUS8, HAVCR2, HAX1, HBA1, HBA2, HBB, HBEGF,
HBG2, HBP1, HBS1L, HCAR2, HCCS, HCFC1, HCFC1R1, HCFC2, HCK, HCLS1, HCN3, HCRT, HCST, HDAC1, HDAC10, HDAC11, HDAC2, HDAC3, HDAC4, HDAC5, HDAC6, HDAC7, HDAC8, HDAC9, HDC,
HDDC2, HDDC3, HDGF, HDGFL1, HDGFL2, HDGFL3, HDHD2, HDHD3, HDHD5, HDIP1, HDLBP, HDX, HEATR1, HEATR3, HEATR4, HEATR5A, HEATR5B, HEATR6, HEATR9, HEBP1, HEBP2, HECA, HECTD1, HECTD2, HECTD3,
HECTD4, HECW1, HECW2, HEG1, HELLS, HELQ, HELT, HELZ, HELZ2, HEMGN, HEMK1, HEMK2, HENMT1, HEPACAM, HEPACAM2, HEPH, HEPN1, HERC1, HERC2, HERC3, HERC4, HERC6, HERPUD1, HERPUD2, HES1,
HES2, HES3, HES4, HES5, HES6, HESX1, HEXA, HEXB, HEXD, HEXIM1, HEXIM2, HEY1, HEY2, HEYL, HFE, HFM1, HGF, HGH1, HGS, HGSNAT, HHAT, HHEX, HHIP, HHIPL1, HHIPL2,
HIBADH, HIBCH, HIC1, HID1, HIF1A, HIF1AN, HIF3A, HIGD1A, HIGD1B, HIGD2A, HIGD2B, HIKESHI, HILPDA, HINFP, HINT1, HINT2, HINT3, HIP1, HIP1R, HIPK1, HIPK2, HIPK3, HIRIP3, HIVEP1, HIVEP2,
HIVEP3, HJURP, HJV, HK1, HK2, HK3, HKDC1, HLA-A, HLA-B, HLA-C, HLA-DMB, HLA-DPB1, HLA-DQA1, HLA-DQA2, HLA-DQB1, HLA-DRA, HLA-DRB1, HLA-DRB5, HLA-E, HLA-F, HLCS, HLF, HLTF, HLX, HM13,
HMBOX1, HMBS, HMCES, HMCN1, HMCN2, HMG20A, HMG20B, HMGA1, HMGA2, HMGB1, HMGB2, HMGB3, HMGCL, HMGCLL1, HMGCR, HMGCS1, HMGCS2, HMGN1, HMGN2, HMGN3, HMGN4, HMGN5, HMGXB3, HMGXB4, HMMR,
HMOX1, HMOX2, HMSD, HMX1, HMX2, HMX3, HNF1B, HNF4A, HNF4G, HNMT, HNRNPA0, HNRNPA1, HNRNPA2B1, HNRNPA3, HNRNPAB, HNRNPC, HNRNPD, HNRNPDL, HNRNPF, HNRNPH1, HNRNPH2, HNRNPH3, HNRNPK, HNRNPL, HNRNPLL,
HNRNPM, HNRNPR, HNRNPU, HNRNPUL1, HNRNPUL2, HOATZ, HOMER1, HOMER2, HOMER3, HOMEZ, HOOK1, HOOK2, HOOK3, HOPX, HORMAD1, HOXA1, HOXA3, HOXA4, HOXA5, HOXA6, HOXA7, HOXA9, HOXB1, HOXB2, HOXB3,
HOXB6, HOXB9, HOXC10, HOXC11, HOXC13, HOXC4, HOXC5, HOXC6, HOXC8, HOXC9, HOXD12, HOXD8, HOXD9, HP, HP1BP3, HPCA, HPCAL1, HPD, HPDL, HPF1, HPGD, HPGDS, HPN, HPRT1, HPS1,
HPS3, HPS4, HPS5, HPS6, HPSE, HPSE2, HPX, HR, HRAS, HRG, HRH1, HRH4, HRK, HRNR, HROB, HS1BP3, HS2ST1, HS3ST1, HS3ST2, HS3ST6, HS6ST1, HS6ST2, HS6ST3, HSBP1, HSBP1L1,
HSCB, HSD11B1, HSD11B1L, HSD11B2, HSD17B1, HSD17B10, HSD17B11, HSD17B12, HSD17B13, HSD17B14, HSD17B4, HSD17B6, HSD17B7, HSD3B1, HSD3B2, HSD3B7, HSDL1, HSDL2, HSDL2-AS1, HSF1, HSF2, HSF4, HSFX2, HSH2D, HSP90AA1,
HSP90AB1, HSP90B1, HSPA12A, HSPA12B, HSPA13, HSPA14, HSPA1A, HSPA1B, HSPA2, HSPA4, HSPA4L, HSPA5, HSPA6, HSPA8, HSPA9, HSPB1, HSPB2, HSPB6, HSPB7, HSPB8, HSPBAP1, HSPBP1, HSPD1, HSPE1, HSPG2,
HSPH1, HTATIP2, HTATSF1, HTN3, HTR1D, HTR1E, HTR1F, HTR2A, HTR2B, HTR2C, HTR3B, HTR4, HTR5A, HTR6, HTR7, HTRA1, HTRA2, HTRA3, HTT, HUNK, HUS1, HUWE1, HVCN1, HYAL1, HYAL2,
HYAL4, HYCC1, HYCC2, HYDIN, HYI, HYKK, HYLS1, HYOU1, HYPK, I3L0A6, I3L0F6, I3L0H9, I3L2F9, IAH1, IARS1, IARS2, IBA57, IBA57-DT, IBSP, IBTK, ICA1, ICA1L, ICAM1, ICAM2, ICAM3,
ICAM5, ICE1, ICE2, ICMT, ICOSLG, ID1, ID2, ID3, ID4, IDE, IDH1, IDH2, IDH3A, IDH3B, IDH3G, IDI1, IDI2, IDNK, IDO1, IDS, IDUA, IER2, IER3, IER3IP1, IER5,
IER5L, IFFO1, IFFO2, IFI16, IFI27, IFI27L1, IFI27L2, IFI30, IFI35, IFI44, IFI44L, IFI6, IFIH1, IFIT1, IFIT2, IFIT3, IFIT5, IFITM1, IFITM10, IFITM2, IFITM3, IFITM5, IFNAR1, IFNAR2, IFNB1,
IFNE, IFNGR1, IFNGR2, IFNK, IFNL2, IFNLR1, IFRD1, IFRD2, IFT122, IFT140, IFT172, IFT20, IFT22, IFT25, IFT27, IFT38, IFT43, IFT46, IFT52, IFT54, IFT56, IFT57, IFT70A, IFT70B, IFT74,
IFT80, IFT81, IFT88, IFTAP, IGBP1, IGDCC4, IGF1, IGF1R, IGF2, IGF2BP1, IGF2BP2, IGF2BP2-AS1, IGF2BP3, IGF2R, IGFBP1, IGFBP2, IGFBP3, IGFBP4, IGFBP5, IGFBP6, IGFBP7, IGFL2, IGFL3, IGFL4, IGFLR1,
IGHMBP2, IGIP, IGSF1, IGSF10, IGSF11, IGSF22, IGSF23, IGSF3, IGSF5, IGSF6, IGSF8, IGSF9, IGSF9B, IHH, IK, IKBIP, IKBKB, IKBKE, IKBKE-AS1, IKBKG, IKZF1, IKZF2, IKZF3, IKZF4, IKZF5,
IL10RA, IL10RB, IL11RA, IL12A, IL12RB2, IL13, IL13RA1, IL15, IL15RA, IL16, IL17D, IL17RA, IL17RC, IL17RD, IL17RE, IL18, IL18BP, IL18R1, IL18RAP, IL1A, IL1R1, IL1R2, IL1RAP, IL1RAPL1, IL1RAPL2,
IL1RN, IL2, IL20, IL20RA, IL20RB, IL21R, IL22RA1, IL22RA2, IL24, IL25, IL27, IL27RA, IL2RA, IL2RB, IL2RG, IL31, IL32, IL33, IL33R, IL34, IL36A, IL36B, IL36G, IL36R, IL36RN,
IL37, IL38, IL3RA, IL40, IL4I1, IL4R, IL5, IL5RA, IL6R, IL6ST, IL7, IL7R, IL9R, ILDR1, ILDR2, ILF2, ILF3, ILK, ILKAP, ILRUN, IMMP1L, IMMP2L, IMMT, IMP3, IMP4,
IMPA1, IMPA2, IMPACT, IMPDH1, IMPDH2, INA, INAVA, INCA1, INCENP, INE1, INF2, ING1, ING2, ING3, ING4, ING5, INHA, INHBA, INHBB, INHBE, INIP, INKA1, INKA2, INO80, INO80B,
INO80C, INO80D, INO80E, INPP1, INPP4A, INPP4B, INPP5A, INPP5B, INPP5D, INPP5E, INPP5F, INPP5J, INPP5K, INPPL1, INSIG1, INSIG2, INSM2, INSR, INSRR, INSYN1, INSYN2B, INTS1, INTS10, INTS11, INTS12,
INTS13, INTS14, INTS15, INTS2, INTS3, INTS4, INTS5, INTS6, INTS6L, INTS7, INTS8, INTS9, INTU, INVS, IP6K1, IP6K2, IP6K3, IPMK, IPO11, IPO13, IPO4, IPO5, IPO7, IPO8, IPO9,
IPPK, IQCB1, IQCC, IQCE, IQCH, IQCJ, IQCK, IQCN, IQGAP1, IQGAP2, IQGAP3, IQSEC1, IQSEC2, IQUB, IRAG1, IRAG2, IRAK1, IRAK1BP1, IRAK2, IRAK3, IRAK4, IREB2, IRF1, IRF2, IRF2BP1,
IRF2BP2, IRF2BPL, IRF3, IRF4, IRF5, IRF6, IRF7, IRF8, IRF9, IRGQ, IRS1, IRS2, IRS4, IRX1, IRX2, IRX2-DT, IRX3, IRX4, IRX5, IRX6, ISCA1, ISCA2, ISCU, ISG15, ISG20,
ISG20L2, ISL2, ISLR, ISM1, ISOC1, ISOC2, IST1, ISX, ISY1, ISYNA1, ITCH, ITFG1, ITFG2, ITGA11, ITGA2, ITGA3, ITGA5, ITGA6, ITGA7, ITGA9, ITGAD, ITGAE, ITGAL, ITGAM, ITGAV,
ITGAX, ITGB1, ITGB1BP1, ITGB2, ITGB3, ITGB3BP, ITGB4, ITGB5, ITGB6, ITGB7, ITGB8, ITGBL1, ITIH1, ITIH2, ITIH3, ITIH5, ITIH6, ITLN1, ITM2A, ITM2B, ITM2C, ITPA, ITPK1, ITPKB, ITPKC,
ITPR1, ITPR2, ITPR3, ITPRID1, ITPRID2, ITPRIP, ITPRIPL1, ITPRIPL2, ITSN1, ITSN2, IVD, IVL, IVNS1ABP, IWS1, IZUMO2, IZUMO3, IZUMO4, JADE1, JADE2, JADE3, JAG1, JAG2, JAGN1, JAK1, JAK2,
JAKMIP2, JAKMIP3, JAM2, JAM3, JAML, JARID2, JAZF1, JCAD, JCHAIN, JDP2, JHY, JKAMP, JMJD1C, JMJD4, JMJD6, JMJD8, JMY, JOSD1, JOSD2, JPH1, JPH2, JPH3, JPT1, JPT2, JRKL,
JSRP1, JTB, JUN, JUNB, JUND, JUP, KAAG1, KALRN, KANK1, KANK2, KANK3, KANK4, KANSL1, KANSL1L, KANSL2, KANSL3, KARS1, KASH5, KAT14, KAT2A, KAT2B, KAT5, KAT6A, KAT6B, KAT7,
KAT8, KATNA1, KATNAL1, KATNAL2, KATNB1, KATNBL1, KATNIP, KAZALD1, KAZN, KBTBD11, KBTBD13, KBTBD2, KBTBD3, KBTBD4, KBTBD6, KBTBD7, KBTBD8, KCMF1, KCNA1, KCNA10, KCNA2, KCNA4, KCNA5, KCNA6, KCNAB1,
KCNAB2, KCNAB3, KCNC1, KCNC2, KCNC4, KCND2, KCND3, KCNE1, KCNE3, KCNE4, KCNE5, KCNF1, KCNG1, KCNG2, KCNG4, KCNH2, KCNH3, KCNH5, KCNH6, KCNIP1, KCNIP2, KCNIP3, KCNIP4, KCNJ10, KCNJ11,
KCNJ12, KCNJ13, KCNJ15, KCNJ2, KCNJ5, KCNJ5-AS1, KCNJ6, KCNJ8, KCNK1, KCNK10, KCNK15, KCNK16, KCNK17, KCNK2, KCNK6, KCNK7, KCNMB1, KCNMB2, KCNMB3, KCNMB4, KCNN2, KCNN3, KCNN4, KCNQ1, KCNQ3,
KCNQ4, KCNRG, KCNS1, KCNS2, KCNS3, KCNT2, KCNV2, KCTD1, KCTD10, KCTD11, KCTD12, KCTD13, KCTD14, KCTD15, KCTD16, KCTD17, KCTD18, KCTD19, KCTD2, KCTD20, KCTD21, KCTD3, KCTD4, KCTD5, KCTD6,
KCTD7, KCTD9, KDELR1, KDELR2, KDELR3, KDF1, KDM1A, KDM1B, KDM2A, KDM2B, KDM3A, KDM3B, KDM4A, KDM4B, KDM4C, KDM4D, KDM4E, KDM5A, KDM5B, KDM5C, KDM5D, KDM6A, KDM6B, KDM7A, KDM8,
KDR, KDSR, KEAP1, KEL, KERA, KGD4, KHDC3L, KHDC4, KHDRBS1, KHDRBS2, KHDRBS3, KHK, KHNYN, KHSRP, KIAA0087, KIAA0232, KIAA0319L, KIAA0513, KIAA0586, KIAA0753, KIAA0825, KIAA0930, KIAA1143, KIAA1191, KIAA1217,
KIAA1328, KIAA1549, KIAA1549L, KIAA1586, KIAA1614, KIAA1671, KIAA1755, KIAA1958, KIAA2013, KICS2, KIDINS220, KIF11, KIF12, KIF13A, KIF13B, KIF14, KIF15, KIF16B, KIF17, KIF18A, KIF18B, KIF19, KIF1A, KIF1B, KIF1C,
KIF20A, KIF20B, KIF21A, KIF21B, KIF22, KIF23, KIF25, KIF26A, KIF26B, KIF27, KIF2A, KIF2B, KIF2C, KIF3A, KIF3B, KIF3C, KIF4A, KIF4B, KIF5A, KIF5B, KIF5C, KIF6, KIF7, KIF9, KIFAP3,
KIFBP, KIFC1, KIFC2, KIFC3, KIN, KIR3DX1, KIRREL1, KIRREL2, KIRREL3, KISS1, KIT, KITLG, KLB, KLC1, KLC2, KLC3, KLC4, KLF1, KLF10, KLF11, KLF12, KLF13, KLF14, KLF16, KLF17,
KLF2, KLF3, KLF4, KLF5, KLF6, KLF7, KLF8, KLF9, KLHDC1, KLHDC10, KLHDC2, KLHDC3, KLHDC4, KLHDC8A, KLHDC8B, KLHDC9, KLHL11, KLHL12, KLHL13, KLHL14, KLHL15, KLHL17, KLHL18, KLHL2, KLHL20,
KLHL21, KLHL23, KLHL24, KLHL25, KLHL26, KLHL27, KLHL28, KLHL29, KLHL3, KLHL31, KLHL32, KLHL34, KLHL35, KLHL36, KLHL38, KLHL4, KLHL40, KLHL41, KLHL42, KLHL5, KLHL6, KLHL7, KLHL8, KLHL9, KLK1,
KLK10, KLK11, KLK12, KLK13, KLK14, KLK5, KLK6, KLK7, KLK8, KLK9, KLKB1, KLRB1, KLRG2, KM-PA-2, KMT2A, KMT2C, KMT2D, KMT2E, KMT5A, KMT5B, KMT5C, KNL1, KNOP1, KNSTRN, KNTC1,
KPLCE, KPNA1, KPNA2, KPNA3, KPNA4, KPNA5, KPNA6, KPNA7, KPNB1, KPRP, KPTN, KRABD1, KRABD2, KRABD3, KRABD4, KRABD5, KRAS, KRCC1, KREMEN1, KREMEN2, KRI1, KRIT1, KRR1, KRT1, KRT10,
KRT10-AS1, KRT13, KRT14, KRT15, KRT16, KRT17, KRT18, KRT19, KRT2, KRT20, KRT23, KRT24, KRT31, KRT33A, KRT33B, KRT34, KRT36, KRT37, KRT38, KRT4, KRT40, KRT5, KRT6A, KRT6B, KRT6C,
KRT7, KRT72, KRT73, KRT74, KRT75, KRT76, KRT77, KRT78, KRT79, KRT8, KRT80, KRT82, KRT83, KRT86, KRT8P11, KRT9, KRTAP15-1, KRTAP20-3, KRTAP20-4, KRTAP21-3, KRTAP22-2, KRTAP23-1, KRTAP24-1, KRTAP25-1, KRTAP27-1,
KRTAP3-2, KRTAP3-3, KRTAP4-2, KRTAP8-1, KRTAP9-2, KRTAP9-3, KRTAP9-4, KRTAP9-6, KRTAP9-7, KRTAP9-8, KRTCAP2, KRTCAP3, KRTDAP, KSR1, KSR2, KTI12, KTN1, KXD1, KY, KYAT1, KYAT3, KYNU, L1CAM, L1TD1, L2HGDH,
L3HYPDH, L3MBTL1, L3MBTL2, L3MBTL3, L3MBTL4, LACC1, LACTB, LACTB2, LAD1, LAGE3, LAIR1, LAMA1, LAMA2, LAMA3, LAMA4, LAMA5, LAMB1, LAMB2, LAMB3, LAMB4, LAMC1, LAMC2, LAMC3, LAMP1, LAMP2,
LAMP3, LAMP5, LAMTOR1, LAMTOR2, LAMTOR3, LAMTOR4, LAMTOR5, LANCL1, LANCL2, LAP3, LAPTM4A, LAPTM4B, LAPTM5, LARGE1, LARGE2, LARP1, LARP1B, LARP4, LARP4B, LARP6, LARP7, LARS1, LARS2, LAS1L, LASP1,
LAT, LAT2, LATS1, LATS2, LAYN, LBH, LBP, LBR, LBX1, LBX2, LCA5, LCAT, LCE1A, LCE1B, LCE1C, LCE1D, LCE1F, LCE2A, LCE2B, LCE2C, LCE2D, LCE3D, LCE3E, LCE4A, LCE6A,
LCK, LCLAT1, LCMT1, LCMT2, LCN12, LCN15, LCN2, LCN8, LCNL1, LCOR, LCORL, LCP1, LCP2, LCT, LDAF1, LDAH, LDB1, LDB2, LDHA, LDHAL6A, LDHB, LDHD, LDLR, LDLRAD2, LDLRAD3,
LDLRAD4, LDLRAP1, LDOC1, LEAP2, LEF1, LEFTY2, LELP1, LEMD1, LEMD2, LEMD3, LENEP, LENG1, LENG8, LENG9, LEO1, LEP, LEPR, LEPROT, LEPROTL1, LETM1, LETM2, LETMD1, LEUTX, LFNG, LGALS1,
LGALS12, LGALS2, LGALS3, LGALS3BP, LGALS4, LGALS7, LGALS8, LGALS9, LGALS9B, LGALS9C, LGALSL, LGI1, LGI3, LGI4, LGMN, LGR4, LGR6, LGSN, LHCGR, LHFPL2, LHFPL3, LHFPL4, LHFPL6, LHFPL7, LHPP,
LHX1, LHX2, LHX5, LHX6, LHX8, LIAS, LIAT1, LIF, LIFR, LIG1, LIG3, LIG4, LILRA4, LILRB5, LIMA1, LIMCH1, LIMD1, LIMD2, LIME1, LIMK1, LIMK2, LIMS1, LIMS2, LIMS4, LIN28A,
LIN28B, LIN52, LIN54, LIN7B, LIN7C, LIN9, LINC01545, LINC01546, LINC01548, LINC01549, LINC01555, LINC01556, LINC01558, LINC01560, LINC01561, LINC01565, LINC01588, LINC01590, LINC01599, LINC01600, LINC01620, LINC02691, LINC02692, LINC02693, LINC02694,
LINC02871, LINC02875, LINC02897, LINC02902, LINC02907, LINC02914, LINC03042, LINC03122, LINC03124, LINGO1, LINGO2, LINGO4, LINS1, LIPA, LIPC, LIPE, LIPG, LIPH, LIPI, LIPJ, LIPK, LIPM, LIPN, LIPT1, LIPT2,
LITAF, LIX1L, LKAAEAR1, LL0XNC01-19D8, LLGL1, LLGL2, LLPH, LMAN1, LMAN1L, LMAN2, LMAN2L, LMBR1, LMBR1L, LMBRD1, LMBRD2, LMCD1, LMF1, LMF2, LMLN, LMNA, LMNB1, LMNB2, LMNTD1, LMNTD2, LMO1,
LMO2, LMO4, LMO7, LMOD1, LMOD3, LMTK1, LMTK2, LMTK3, LMX1A, LNP1, LNPEP, LNPK, LNX1, LNX2, LOC100128264, LOC100128374, LOC100131514, LOC100132247, LOC100132731, LOC100288332, LOC100288336, LOC100288966, LOC100506127, LOC100506302, LOC100652824,
LOC100653515, LOC100996378, LOC100996485, LOC100996643, LOC100996760, LOC101059935, LOC101060037, LOC101060360, LOC101060440, LOC124907423, LOC152586, LOC400891, LOC728741, LOC728763, LOC729974, LOC81691, LONP1, LONP2, LONRF1, LORICRIN, LOX, LOXL1, LOXL2, LOXL4, LPA,
LPAR1, LPAR2, LPAR3, LPAR5, LPAR6, LPCAT1, LPCAT2, LPCAT4, LPGAT1, LPIN1, LPIN2, LPIN3, LPP, LPXN, LRAT, LRATD1, LRATD2, LRBA, LRCH1, LRCH2, LRCH3, LRCH4, LRFN1, LRFN2, LRFN3,
LRFN4, LRG1, LRGUK, LRIF1, LRIG1, LRIG2, LRIG3, LRIT2, LRIT3, LRMDA, LRP1, LRP10, LRP11, LRP12, LRP2BP, LRP3, LRP4, LRP5, LRP5L, LRP6, LRPAP1, LRPPRC, LRR1, LRRC1, LRRC10,
LRRC10B, LRRC14, LRRC14B, LRRC15, LRRC17, LRRC18, LRRC2, LRRC20, LRRC23, LRRC25, LRRC26, LRRC27, LRRC28, LRRC3, LRRC31, LRRC32, LRRC34, LRRC36, LRRC37A, LRRC37A2, LRRC37A3, LRRC37B, LRRC39, LRRC3B, LRRC40,
LRRC41, LRRC42, LRRC43, LRRC45, LRRC46, LRRC47, LRRC49, LRRC4C, LRRC52, LRRC53, LRRC55, LRRC56, LRRC57, LRRC58, LRRC59, LRRC61, LRRC63, LRRC66, LRRC69, LRRC7, LRRC71, LRRC72, LRRC73, LRRC74A, LRRC75A,
LRRC75B, LRRC8A, LRRC8B, LRRC8C, LRRC8D, LRRC8E, LRRC9, LRRCC1, LRRD1, LRRFIP1, LRRFIP2, LRRIQ1, LRRIQ3, LRRK1, LRRK2, LRRN1, LRRN2, LRRN3, LRRN4CL, LRRTM3, LRSAM1, LRTM1, LRWD1, LSAMP, LSG1,
LSM1, LSM10, LSM11, LSM12, LSM14B, LSM3, LSM4, LSM5, LSM6, LSM7, LSMEM1, LSMEM2, LSP1, LSR, LSS, LST1, LTA4H, LTAP1, LTB4R, LTB4R2, LTBP1, LTBP2, LTBP3, LTBP4, LTBR,
LTF, LTK, LTN1, LTO1, LTV1, LUC7L, LUC7L2, LUC7L3, LUM, LURAP1, LURAP1L, LUZP1, LUZP2, LVRN, LXN, LY6D, LY6E, LY6G5B, LY6G6C, LY6K, LY75-CD302, LY86, LY96, LYAR, LYG1,
LYG2, LYLDT1, LYNX1, LYPD1, LYPD2, LYPD3, LYPD5, LYPD6B, LYPLA1, LYPLA2, LYPLAL1, LYRM1, LYRM4, LYRM7, LYRM9, LYSET, LYSMD1, LYSMD2, LYSMD3, LYSMD4, LYST, LYVE1, LYZ, LYZL1, LYZL2,
LZIC, LZTFL1, LZTR1, LZTS1, LZTS2, LZTS3, M1AP, M6PR, MAB21L3, MAB21L4, MACC1, MACF1, MACIR, MACO1, MACROD1, MACROD2, MACROH2A1, MACROH2A2, MAD1L1, MAD2L1, MAD2L1BP, MAD2L2, MADD, MAEA, MAEL,
MAF, MAF1, MAFB, MAFF, MAFG, MAFK, MAG, MAGEA10, MAGEA11, MAGEA12, MAGEA3, MAGEA4, MAGEA6, MAGEB1, MAGEB16, MAGEB17, MAGEB4, MAGEB5, MAGEC1, MAGEC2, MAGED1, MAGED2, MAGED4B, MAGEE1, MAGEE2,
MAGEF1, MAGEH1, MAGI1, MAGI3, MAGIX, MAGOH, MAGOHB, MAGT1, MAIP1, MAK, MAK16, MAL, MALL, MALRD1, MALSU1, MALT1, MAMDC2, MAMDC4, MAML1, MAML2, MAML3, MAMLD1, MAMSTR, MAN1A1, MAN1A2,
MAN1B1, MAN1C1, MAN2A1, MAN2A2, MAN2B1, MAN2B2, MAN2C1, MANBA, MANBAL, MANEA, MANEAL, MANF, MANSC1, MANSC4, MAOA, MAOB, MAP10, MAP1A, MAP1B, MAP1LC3A, MAP1LC3B, MAP1LC3B2, MAP1S, MAP2, MAP2K1,
MAP2K2, MAP2K3, MAP2K4, MAP2K5, MAP2K6, MAP2K7, MAP3K1, MAP3K10, MAP3K11, MAP3K12, MAP3K13, MAP3K15, MAP3K19, MAP3K2, MAP3K20, MAP3K21, MAP3K3, MAP3K4, MAP3K5, MAP3K6, MAP3K7, MAP3K7CL, MAP3K8, MAP3K9, MAP4,
MAP4K1, MAP4K2, MAP4K3, MAP4K4, MAP4K5, MAP6, MAP6D1, MAP7, MAP7D1, MAP7D2, MAP7D3, MAPDA, MAPK1, MAPK10, MAPK11, MAPK12, MAPK13, MAPK14, MAPK15, MAPK1IP1L, MAPK3, MAPK4, MAPK6, MAPK7, MAPK8,
MAPK8IP1, MAPK8IP2, MAPK8IP3, MAPK9, MAPKAP1, MAPKAPK2, MAPKAPK3, MAPKAPK5, MAPKBP1, MAPRE1, MAPRE2, MAPRE3, MAPT, MARCHF1, MARCHF10, MARCHF2, MARCHF3, MARCHF4, MARCHF5, MARCHF6, MARCHF7, MARCHF8, MARCHF9, MARCKS, MARCKSL1,
MARCO, MARF1, MARK1, MARK2, MARK3, MARK4, MARS1, MARVELD2, MARVELD3, MASP1, MASP2, MAST1, MAST2, MAST3, MAST4, MASTL, MAT1A, MAT2A, MAT2B, MATCAP1, MATCAP2, MATK, MATN1, MATN2, MATN4,
MATR3, MAU2, MAVS, MAX, MAZ, MB, MB21D2, MBD1, MBD2, MBD3, MBD3L1, MBD4, MBD5, MBD6, MBIP, MBL2, MBLAC2, MBNL1, MBNL2, MBNL3, MBOAT1, MBOAT2, MBOAT7, MBP, MBTD1,
MBTPS1, MBTPS2, MCAM, MCAT, MCC, MCCC1, MCCC2, MCCD1, MCEE, MCF2, MCF2L, MCF2L2, MCFD2, MCHR1, MCIDAS, MCL1, MCM10, MCM2, MCM3, MCM3AP, MCM4, MCM5, MCM6, MCM7, MCM8,
MCM9, MCMBP, MCOLN1, MCOLN2, MCOLN3, MCPH1, MCRIP1, MCRIP2, MCRS1, MCTP1, MCTP2, MCTS1, MCU, MCUB, MCUR1, MDFI, MDFIC, MDGA1, MDH1, MDH1B, MDH2, MDK, MDM2, MDM4, MDN1,
MDP1, ME1, ME2, ME3, MEA1, MEAF6, MEAK7, MECP2, MECR, MED1, MED10, MED11, MED12, MED12L, MED13, MED13L, MED14, MED15, MED16, MED17, MED18, MED19, MED20, MED21, MED22,
MED23, MED24, MED25, MED26, MED27, MED28, MED29, MED30, MED31, MED4, MED6, MED7, MED8, MED9, MEDAG, MEF2A, MEF2B, MEF2C, MEF2D, MEGF10, MEGF6, MEGF8, MEGF9, MEI1, MEIOB,
MEIOC, MEIS1, MEIS2, MELK, MELTF, MEN1, MEOX1, MEOX2, MEP1A, MEPCE, MEPE, MERTK, MESD, MEST, MET, METAP1, METAP1D, METAP2, METRN, METRNL, METTL1, METTL13, METTL14, METTL15, METTL16,
METTL17, METTL18, METTL21A, METTL21C, METTL22, METTL23, METTL24, METTL25, METTL25B, METTL26, METTL2A, METTL2B, METTL3, METTL4, METTL5, METTL6, METTL8, METTL9, MEX3C, MEX3D, MFAP1, MFAP2, MFAP3, MFAP3L, MFAP4,
MFAP5, MFF, MFGE8, MFHAS1, MFN1, MFN2, MFNG, MFRP, MFSD1, MFSD11, MFSD12, MFSD2A, MFSD6, MFSD6L, MFSD8, MGA, MGAT1, MGAT2, MGAT3, MGAT4A, MGAT4B, MGAT5, MGLL, MGME1, MGMT,
MGP, MGRN1, MGST1, MGST2, MGST3, MIA, MIA2, MIA3, MIB1, MIB2, MICAL1, MICAL2, MICALL1, MICALL2, MICB, MICOS10, MICOS13, MICU1, MICU2, MICU3, MID1, MID1IP1, MID2, MIDEAS, MIDN,
MIEF1, MIEF2, MIEN1, MIER1, MIER2, MIER3, MIF, MIF4GD, MIGA1, MIGA2, MIIP, MIMS1, MIMS2, MINAR1, MINAR2, MINDY1, MINDY2, MINDY3, MINK1, MINPP1, MIOS, MIPEP, MIPOL1, MIR1-1HG, MIR646HG,
MIR9-1HG, MIS12, MIS18A, MIS18BP1, MISO1, MISP, MITD1, MITF, MIX23, MKI67, MKKS, MKLN1, MKNK1, MKNK2, MKRN1, MKRN2, MKRN3, MKS1, MKX, MLANA, MLC1, MLEC, MLF1, MLF2, MLH1
